Gene set: response to muscle stretch
Species: Homo sapiens
Database: Harmonizome dataset GO Biological Process Annotations 2015
Description: Any process that results in a change in state or activity of a cell or an organism (in terms of movement, secretion, enzyme production, gene expression, etc.) as a result of a myofibril being extended beyond its slack length. (Gene Ontology, GO_0035994)
Link: http://amigo.geneontology.org/amigo/term/GO:0035994
Set type: biological process

Genes (10):
ANKRD1, CSRP3, DMD, EDN1, NPPA, RYR2, SLC8A1, SLC9A1, TCAP, TTN
